ATP-dependent activity, acting on DNA
Arabidopsis thaliana, Gene Ontology annotations

Catalytic activity that acts to modify DNA, driven by ATP hydrolysis.

Identifier: GO:0008094
Synonyms: adenosinetriphosphatase (DNA-dependent); ATPase activity, acting on DNA; ATPase, acting on DNA; DNA dependent ATPase activity; DNA-dependent adenosinetriphosphatase activity; DNA-dependent ATPase activity
Parent terms: is a catalytic activity, acting on DNA; is a ATP-dependent activity
Child terms with annotated genes: DNA helicase activity (46); DNA clamp loader activity (10); DNA topoisomerase type II (double strand cut, ATP-hydrolyzing) activity (11); DNA translocase activity (2); ATP-dependent DNA/DNA annealing activity (2); ATP-dependent chromatin remodeler activity (16); ATP-dependent DNA damage sensor activity (23)
Aspect: molecular function
Evidence codes: IBA biological aspect of ancestor; IEA electronic annotation

Genes annotated directly (2):
- DMC1 (DNA repair (Rad51) family protein): enables, IEA; IBA
- RAD51 (RAS associated with diabetes protein 51): enables, IEA; IBA

Genes annotated directly: enables, IBA (11):
- AT5G05130 (DNA/RNA helicase protein)
- AT3G16600 (SNF2 domain-containing protein / helicase domain-containing protein / zinc finger protein-like protein)
- RAD51D (DNA repair RAD51-like protein)
- RAD5 (DNA/RNA helicase protein)
- AT1G05120 (Helicase protein with RING/U-box domain-containing protein)
- AT3G20010 (SNF2 domain-containing protein / helicase domain-containing protein / zinc finger protein-like protein)
- AT5G43530 (Helicase protein with RING/U-box domain-containing protein)
- RAD51B (DNA repair (Rad51) family protein)
- AT3G54460 (SNF2 domain-containing protein / helicase domain-containing protein / F-box family protein)
- AT1G50410 (SNF2 domain-containing protein / helicase domain-containing protein / zinc finger protein-like protein)
- EDA16 (SNF2 domain-containing protein / helicase domain-containing protein / zinc finger protein-like protein)

Genes annotated directly: enables, IEA (8):
AT3G32920, AT3G49830, AT5G67630, EMB2775, RECA1, RECA2, RECA3, RIN1

Further genes annotated to more specific terms (94):
ASG3, AT1G14460, AT1G20720, AT1G20750, AT1G24290, AT1G27880, AT1G30660, AT1G30680, AT1G60460, AT1G65070, AT1G79890, AT1G79950, AT2G01440, AT2G03270, AT2G13720, AT2G47680, AT4G18820, AT4G24790, AT5G07810, AT5G08110, AT5G35970, AT5G45720, AT5G50340, AT5G53960, AT5G54090,
ATCHR12, ATRX, ATSPO11-1, BRM, CHR1, CHR11, CHR17, CHR18, CHR23, CHR24, CHR4, CHR5, CHR8, EMB1968, emb2411, ETL1, FANCM, GYRA, GYRB1, GYRB2, HVT1, KU70, KU80, LBA1, MCM2,
MCM3, MCM4, MCM5, MCM6, MCM8, MCM9, MLH1, MLH3, MSH2, MSH3, MSH4, MSH5, MSH6, MSH7, NIH, PIE1, PKL, PKR2, PMS1, PRL, RAD51C, RAD54, RCK, RECQ4A, RECQ4B,
RECQI1, RECQL2, RecQl3, RECQSIM, RFC1, RFC2, RFC3, RHL2, SPO11-2, SRS2, STI, SYD, TOP6B, TOPII, UVH6, XPB1, XPB2, XRCC2, XRCC3
